# phospholipase A2 activator activity (GO:0016005)

Organism: Mus musculus
Source: miEAA, GO Annotations indirect mature

microRNAs (4):
mmu-miR-503-5p, mmu-miR-181b-5p, mmu-miR-706, mmu-miR-297a-5p
